Organism: Homo sapiens
Source: CellMarker 2.0
Tissue: Testis
Condition: normal

Marker genes (7):
- NR2F2 (nuclear receptor subfamily 2 group F member 2): experiment (PMID 32504559)
- IGF1 (insulin like growth factor 1): experiment (PMID 32504559)
- DCN (decorin): experiment (PMID 32504559)
- CFD (complement factor D): experiment (PMID 32504559)
- SFRP1 (secreted frizzled related protein 1): experiment (PMID 32504559)
- DLK1 (delta like non-canonical Notch ligand 1): experiment (PMID 32504559)
- IGF2 (insulin like growth factor 2): experiment (PMID 32504559)

Cell type: lmmLeydig cell, Testis
Papers: Single-Cell RNA Sequencing of Human, Macaque, and Mouse Testes Uncovers Conserved and Divergent Features of Mammalian Spermatogenesis. Developmental cell 2020 (PMID 32504559)
